Gene list: post-traumatic stress disorder
Species: Homo sapiens
Database: Enrichr library Jensen DISEASES
Set type: genes associated with a disease
Resource: http://diseases.jensenlab.org/

Genes (38):
PDZD8, WASF3, CORT, PPP1R3C, CTU2, SEC14L5, NPY, CNR1, ADCYAP1, WWC1, ERAS, COMT, HBEGF, FKBP5, FOS, C1orf56, BDNF, WASF2, ADCYAP1R1, TSC22D3, HTR2A, PIN1, SLC6A4, HTR7, NTRK2,
ATP6AP1L, PPP1R3B, CRHR1, OR2B6, BCL2A1, PXT1, SCLY, CRHR2, SKA2, NR3C1, OGN, RTN4, CRH
